Organism: Homo sapiens
Source: Harmonizome dataset HPO Gene-Disease Associations
Set type: phenotype
Association: gene-phenotype associations by mapping disease genes to disease phenotypes
Measurement: association by data aggregation

Genes (8):
- NR3C2 (nuclear receptor subfamily 3 group C member 2)
- SCNN1A (sodium channel epithelial 1 subunit alpha)
- SCNN1G (sodium channel epithelial 1 subunit gamma)
- SLC12A1 (solute carrier family 12 member 1)
- SLC26A3 (solute carrier family 26 member 3)
- CLCNKB (chloride voltage-gated channel Kb)
- KCNJ1 (potassium inwardly rectifying channel subfamily J member 1)
- SCNN1B (sodium channel epithelial 1 subunit beta)

Gene list: hyperactive renin-angiotensin system
An abnormally increased activity of the renin-angiotensin system, causing hypertension by a combination of volume excess and vasoconstrictor mechanisms. (Human Phenotype Ontology, HP_0000841)
Link: http://compbio.charite.de/hpoweb/showterm?id=HP:0000841
